endochondral ossification
Bos taurus, Gene Ontology annotations

Replacement ossification wherein bone tissue replaces cartilage.

Identifier: GO:0001958
Parent terms: is a replacement ossification; part of endochondral bone morphogenesis
Aspect: biological process
Evidence codes: IBA biological aspect of ancestor; IEA electronic annotation; ISS sequence or structural similarity

Genes annotated directly (4):
- BMP4 (bone morphogenetic protein 4): involved in, IEA; ISS
- MEF2C (myocyte enhancer factor 2C): involved in, ISS
- PHOSPHO1 (phosphoethanolamine/phosphocholine phosphatase 1): involved in, IBA
- SCX (scleraxis bHLH transcription factor): involved in, ISS

Genes annotated directly: involved in, IEA (4):
MMP13, INPPL1, COL13A1, FOXC1
